PMC3243033__F1
Homo sapiens, Harmonizome dataset PFOCR Pathway Figure Associations 2023

Regulation of epidermal homeostasis by PCP signaling (Pathway Figure Optical Character Recognition, )

Study: PMC3243033
Link: https://pfocr.wikipathways.org/figures/PMC3243033__F1.html
Set type: pathway

Genes (18):
- WNT11 (Wnt family member 11)
- ROR2 (ROR family WNT receptor 2)
- ANKRD6 (ankyrin repeat domain 6)
- RAC1 (Rac family small GTPase 1)
- IGL (immunoglobulin lambda locus)
- CDC42 (cell division cycle 42)
- CTHRC1 (collagen triple helix repeat containing 1)
- CELSR3 (cadherin EGF LAG seven-pass G-type receptor 3)
- PTK7 (protein tyrosine kinase 7 (inactive))
- GRHL3 (grainyhead like transcription factor 3)
- FUZ (fuzzy planar cell polarity protein)
- GPC4 (glypican 4)
- CELSR2 (cadherin EGF LAG seven-pass G-type receptor 2)
- VANGL1 (VANGL planar cell polarity protein 1)
- VANGL2 (VANGL planar cell polarity protein 2)
- RACK1 (receptor for activated C kinase 1)
- DAAM1 (dishevelled associated activator of morphogenesis 1)
- CELSR1 (cadherin EGF LAG seven-pass G-type receptor 1)
